Organism: Homo sapiens
Source: ChEA3 tissue library, osteoblast
Content: genes co-expressed with the factor in samples of this tissue

Co-expressed genes (300):
HMGB1P11, ABCB11, OR5P4P, RP11-566F5.1, METTL21C, RAD51AP2, MMP13, VSNL1, AC006335.2, RP11-529I21.2, STEAP4, AC226119.4, FMO2, RP11-475C16.1, ANGPTL7, GPM6B, EXTL2P1, RP11-430A19.2, TMEM196, CYP4F27P, RP11-535I24.2, ACKR1, CHRDL2, ADRA2A, CIDEC,
SSTR5, NCBP2L, PTGFR, FMO1, CADM3, RARRES2P2, NEBL, ALDH1A2, CDH20, PRAC1, RXFP2, RP11-136F16.2, CTXN3, OR7E87P, ARHGAP23P1, ANGPT1, TSHR, HNRNPA3P12, RP11-18M17.1, OR10AB1P, FOXO1, GPR88, AKR1C3, DSC2, MTND5P32,
RP11-351I21.6, SCARA5, SLC16A12, CCL13, STON1, KLRC4-KLRK1, EXOC5P1, DSC3, CCND3P1, CCDC170, KRT223P, SCUBE2, CPM, SLPI, APOC4-APOC2, RP13-258O15.1, WHR1B, CSRNP3, PPP1R1C, TSPAN8, RBM46, RP11-368J22.2, TIMP4, RPS7P8, GCLC,
OR52V1P, PF4, KDR, PPIAP25, RP11-241I20.4, MRPS21P3, MMP7, RP11-236F9.2, OFD1P2Y, RERG, SERPINF1, HAND2, CCDC192, RP11-153M7.1, CILP2, SCRG1, AGTR1, ADAMTSL2, GRM4, SLCO6A1, KRT18P37, CH17-140K24.5, SLC7A10, KLRG1, SNX18P27,
NEFL, TLR4, PDGFD, CMTM8, PTX3, THBS4, FOXN3, CHI3L1, MORF4L1P5, NRP2, DCAF12L2, SULT1E1, HS3ST4, RP11-350D17.3, RP3-435K13.1, CERS6, IMPA2, OCA2, AKR1C8, VN1R5, CLEC3B, TAS2R2, PCBP3, FABP4, RPS23P2,
GALNTL5, KCNA6, TENT5B, NR2F1, OR1F12P, ROR2, SEMA3E, RP11-12M9.3, MLLT10P2, RP11-1H15.1, SLC39A12, HOXA13, RP11-483K5.2, FSTL5, AF146191.6, FKBP5, PDGFRL, FKBP7, PTPRD, EIF2S2P2, ZNF840P, CTD-2138O14.1, ZNF402P, AC008155.2, CORIN,
VDAC1P5, CTC-559E9.9, KCNK1, SSR4P1, CTD-3006G17.2, NXPE2P1, CPEB3, C11orf86, BUD13P1, NPHS2, NUDT4, AC066615.1, GCOM1, CDKN1C, AC074141.1, MAFB, AC139103.1, CTD-2262B20.1, CYP4F62P, RP11-293D9.2, LAMA2, PGBD4P3, AC007560.1, TSPAN32, KIZ,
YBX1P5, MTCO1P1, ST13P15, LRRTM3, CTD-3107M8.2, OTC, CCDC85A, IL17D, SLC2A9, PDZD2, AZI2, RP11-356C4.6, C4B, RP11-540D14.8, PCDHB5, AC105342.1, PCDHB18P, RP11-267D19.2, TDRD5, AKR1C2, MME, IL1R2, RP11-810P12.1, RPS8P3, NANOGP8,
MDGA2, EPS8, NUDT4B, NUDT4P2, HRH1, C2CD4B, KCNE4, CCL19, AC004692.5, TSC22D3, SYN2, BNIP3P13, ACSL1, RFTN2, RPSAP25, TTC23, CA8, ADRA2C, MRO, TBL1X, ST13P12, COL3A1, RP11-706O15.8, RP11-417B4.3, TPM3P8,
RP11-173M1.5, RP11-467L19.8, CILP, RP11-497H16.8, RHO, MT1P3, KCNE3, CFHR1, SESN1, FMO4, H3P26, SLC44A1, FKBP4P1, MTCO3P35, REPS2, RPL7AP31, TRBC1, GPHRA, CH507-152C13.4, RP11-19P22.6, XXBAC-BPGBPG24O18.1, TEX13A, RP11-159H20.3, AKAP13, KRT18P14,
PTGER2, IGHV3-43, RP11-93H10.1, CFH, EIF2S2P3, CTD-3092A11.3, RPL6P25, CYP2F2P, MCTP2, RP11-557J10.3, CTD-2336O2.2, AC011406.2, INSL5, AL121657.4, FAR2P1, URB1, PCDHGA3, IGBP1P1, HMGN2P15, ART1, RALBP1, PCDHGB6, OPN3, RPL7L1P2, CCNJP2,
CBR4, PRG4, SOX5, NPY2R, MAP2K6, RPL36P4, PPIAP19, TRIQK, C15orf61, TLE6, RP11-130L8.3, SNRPCP8, LNX2, CACNB2, CLEC14A, KIF2B, EFNB1, RP13-685P2.8, RP11-810K23.10, PLEKHG1, ZHX3, INHBE, TMEM204, HNRNPA1P30, CTD-2313J17.3

Transcription factor: POU1F1 (POU class 1 homeobox 1)
